# liminal part of r3 alar plate

Organism: Mus musculus
Source: Enrichr library Allen Brain Atlas
Set type: genes expressed above or below the brain average in a brain structure
Resource: http://www.brain-map.org/

Up-regulated or higher (301):
Agmat, S1pr2, Cpne1, Pkn3, Trex2, C11ORF52, Cmc1, Tmem126b, Nsmaf, Cdk1, Pls1, Wdr59, Nhs, Bcl2l13, Tsks, Cst8, Ccdc110, Ppp1r14b, Rhbdd3, Dlgap5, Kcnj14, Ninj1, Ankrd35, Rnaseh2c, Chpf,
Gsdme, Pfn3, Dmrt3, P2ry2, Itm2a, Mocs3, Tmem43, Eral1, Shisal2b, Cat, Bcl2, Tnk2, Dmp1, Pcyt1b, Stk32a, Tmem62, Dffa, Rpgrip1l, Gmpr, Casp14, Glyat, Neurod4, Pms2, Pard3b, Ca1,
Cops9, Cep290, Arhgap9, Rad1, Scamp1, Cgnl1, Unc5cl, Entpd3, Parva, Ano4, Irag1, C17ORF99, Stat2, Sgca, P2rx6, Eci1, Crygs, Msc, Plcd4, Evpl, ZNF449, Kif12, Syt15, C7ORF49, Zfp354b,
Fkbp11, Capn2, Fes, Tuft1, Cd151, Fam8a1, Ganc, Hibch, Tmprss12, Stk31, Ethe1, Flt4, Klk14, Mtm1, Ppl, Rassf10, Gpr107, Lpin1, Iah1, Ttc9c, Me1, Grap, KIAA1324L, N4bp2, Or4b1,
Igsf10, Gsdmd, Dbh, Lrrc61, Rinl, Rpain, Tcf15, Itpr3, Mtif3, Yeats2, P2rx5, Orai1, Upp2, Hccs, Cast, Glra4, Kdm2b, Dis3, Plscr5, Gtf2a1l, Golt1a, Helq, Ino80d, Tmx3, Zik1,
Pappa, Layn, Cdx4, Dqx1, Faf1, Mak16, Klhl6, Alkbh4, Ppig, Krt13, Rassf6, Tbc1d2b, Fam120b, Atg2a, Qtrt2, Dach2, Gem, Med4, C18ORF8, Ccr7, Vezf1, Tmem86b, Zfand2a, Slc25a30, Lmod2,
Kctd15, Crygn, Gfra4, Polg2, Gxylt1, Fbxo40, ZNF420, Lyzl4, Ostf1, Gabrp, Or51i1, Rnaseh2a, Mep1b, Spdya, Dnpep, Cfl2, Tmem121, Paqr7, Gal3st1, Hddc2, Mrpl22, Nbas, Cdv3, Crebl2, Asb17,
Poll, Dusp22, Clpb, Pacrg, Gga3, Cep152, Anxa4, Ccdc158, Vsx1, Dgcr2, Eif1ax, Gpsm1, Ramac, Uts2, Mrpl47, Mipol1, Slc35f2, Bltp3a, Ublcp1, Tmem87a, Chodl, Rprd2, Asf1a, Tsen15, Esyt1,
Adam19, Ubr1, Gsr, Msh2, S100g, Gstm3, Capn1, Tgm1, Nif3l1, Fbxw10, Tnni1, Tmem213, Sem1, Batf, Lsm3, Vps18, Rbak, Zfp30, Abca1, Tmem207, Mcam, Zmym1, Ttbk2, Ttk, Tsen2, Plekha8,
Coq10a, M6pr, Rel, Grhpr, Tyw1, C17ORF62, Mogs, Smyd4, Fbln7, Senp5, Ankrd16, Mtap, Hadha, Vac14, Megf11, Sarm1, Adamts14, Atp5mf, Hars1, Zdhhc3, Fbxl18, Ncf1, Itga9, Cda, Parp2,
Orc1, Sla2, Xk, Thrsp, Fermt3, Ak8, Zfp654, TPD52L3, Kcnrg, Jak1, Nipbl, Vamp3, Hsf2bp, Tm2d1, Icam4, Cpvl, C3ORF20, Calcb, ZNF454, Dnai7, S100a10, Surf2, Rpp30, Scaper, Abca9,
Atr, Timm10, Vipr2, Cidec, Slc18a3, Hspb1, Dipk1a, Sftpc, Epc2, Tab3, Hspb2, Smc1a, Timm8a1, Nhlrc1, Tns1, Il1rl1, Ap1g2, Ms4a5, Triap1, Mrpl54, Rab8a, Mrps2, Cisd3, Ufd1, H1f3

Down-regulated or lower (300):
1700024G13Rik, Aass, Acmsd, Actl7b, Acvr2b, Adam30, Adh4, Agap2, Ahctf1, Aif1, Alg3, Aloxe3, Apoa5, Apobec4, Apol6, Aqp2, Arl15, Arl4a, Arsk, Asb2, Astn1, Bpifa3, Brdt, Bsx, Btg2,
C11ORF91, C17ORF104, C1ORF95, C1qtnf2, C21ORF62, C3ar1, C8ORF74, Calb1, Camk2a, Catsperg2, Ccdc27, Ccdc63, Ccr8, Cd300e, Cdh1, Cdh9, Cdk5, Cdk5r1, Cdon, Cfb, Clec1b, Clmn, Cntln, Cntnap3, Col22a1,
Cpne7, Cpxm2, Crip1, Csf3r, Cxcl10, Cxcl14, Cybb, Cyp17a1, CYP21A2, Dcaf12l2, DEFB116, Dennd10, Dgcr8, Dhtkd1, Hrh2, Dlk2, Dmbt1, Dnajb13, Dntt, Dpt, Drd1, Eif5a, Enpp3, Epor, Eps8l2,
Eps8l3, Epsti1, Fabp7, Fam124a, Fancl, Fcgr2b, Fer1l5, Fezf1, Fjx1, Fos, Foxa1, Foxg1, Foxj2, Foxl1, Fras1, Fsd2, Fzd3, Gabra4, Gask1b, Glce, Gldc, Gnat2, Gnrh1, Gpat2, Gpr132,
Gpr142, Gpr146, Gpr15, Gpr160, Gpr161, Gpr20, Gpr26, Gprasp3, Grb7, Gria1, Grin2d, Gsc2, H2ac15, H2bc7, Hacd4, Hnf1a, Hook1, Hoxa6, Hoxb1, Hpcal4, Hspa12b, Ifi204, Ifrd2, Igsf8, Il17re,
Il22ra1, Irf7, Itga1, Iyd, Kcnf1, Kcng3, Kdm6a, KIAA2022, KIF4A, Klf4, Klrb1, Lama4, Lamp3, Lhfpl1, Lhfpl2, Lhx2, Lims2, Lingo2, Lipg, Lmtk3, LOC100132146, Loxl2, Lrrk2, Lypd6, Mageb18,
Marchf4, Marveld1, Mc3r, Mdm4, Med6, Mef2c, Mei4, Meig1, Mettl22, Mfge8, Mid1, Mixl1, Morn2, Mpzl1, Mpzl3, Mrpl14, Msl1, Mustn1, Mybpc2, Myo1h, Myod1, Myom3, Nanog, Nat8b-ps, Nek8,
Nfkbil1, Nlrc4, Nlrp12, Nos3, Npas2, Npff, Npy, Nr3c1, Tec, Nt5dc3, Nt5e, Ntsr1, Oip5, Olah, Opn3, Opn4, Or10a2, Or10j5, OR11L1, OR1I1, Id3, Or2t1, Or5i1, OR5J2, Osbpl3,
Osgep, Osr1, Pawr, Pcdhga10, Pcdhga5, Pcdhga7, Pcdhgb6, Pcolce, Pcsk4, Pde7b, Pde9a, Pdgfc, Pdzrn3, Pf4, Pgk2, Pkhd1l1, Pla2g3, Plk5, Pnliprp2, Pnoc, Polq, Ppic, Ppp1r16a, Prg2, Pum2,
Rasl11a, Rassf1, Rbm39, Rbm44, Rbm4b, Rfx6, Rgsl1, Rhbg, Ripk3, Rnase12, Rnf169, Rnf2, Rnf215, Rtn4rl1, Samd5, Sar1a, Sell, Sergef, Serp2, Serpinb11, Sh3bp2, Sh3yl1, Slc10a1, Slc12a4, Slc13a2,
Slc1a3, Gda, Slc26a1, Slc35f1, Slc39a1, Slc46a2, Slc6a13, Slc6a14, Slc6a16, Slc6a3, Slc6a6, SLCO1A2, Slco2a1, Sltm, Smtn, Snx33, Spns3, Srpx, Susd5, Svbp, Sycp3, Syt16, Syt8, Tceanc, Tdp1,
Terb1, Ticam1, Tmem119, Tmem239, Tnip3, Tom1, Tom1l1, Trem1, Txn2, Txndc2, Unc5d, Unk, Vax1, Wfdc5, Ydjc, Zdhhc11, Zfp354a, Zfp488, Zfp667, Zfp865, Zfpl1, ZNF616, ZNF726, ZNF778, Zpld1
